GO term: response to amino acid
Species: Xenopus tropicalis
Database: Gene Ontology annotations
Description: Any process that results in a change in state or activity of a cell or an organism (in terms of movement, secretion, enzyme production, gene expression, etc.) as a result of an amino acid stimulus. An amino acid is a carboxylic acids containing one or more amino groups.
Identifier: GO:0043200
Synonyms: response to amino acid stimulus
Parent terms: is a response to acid chemical
Child terms with annotated genes: response to L-leucine (3); cellular response to amino acid stimulus (18); response to L-arginine (2); response to methionine (1)
Aspect: biological process
Evidence codes: IEA electronic annotation

Genes annotated directly (2):
- rragd (Ras related GTP binding D): acts upstream of or within, IEA
- rragc (Ras related GTP binding C): acts upstream of or within, IEA

Further genes annotated to more specific terms (16):
castor1 castor2 cpeb3 klhl22 lamtor1 lamtor2 lamtor3l lamtor4 lamtor5 prmt1 rptor rraga sesn1 sesn2 sesn3 sh3bp4
